Transcription factor: GIS1 (histone demethylase GIS1)
Species: Saccharomyces cerevisiae
Database: TFLink, small- and large-scale evidence

Targets (501):
AAC1, AAD10, ACC1, ACH1, ACP1, ADH1, ADH2, ADH7, ADK2, ADY2, AGX1, AIM33, ALB1, ALD2, ALD3, ALD5, ALG12, ALP1, ALR2, AMN1, ANB1, ANS1, APA2, APE1, APE3,
APQ12, AQR1, AQY1, ARG8, ARI1, ARP10, ATG1, ATG10, ATG13, ATG14, ATG21, ATG29, ATG32, ATG34, ATG7, ATG8, ATG9, ATP12, ATP14, ATP15, ATP16, ATP17, ATP19, ATP2, ATP20,
ATP3, ATP5, ATP7, AVT6, BAP2, BAP3, BAR1, BCY1, BLM10, BOP2, BOP3, BOS1, BSC1, CAT2, CDC53, CIN5, CIT2, CIT3, COR1, COS12, COX10, COX12, COX13, COX17, COX5A,
COX5B, COX6, COX7, COX8, COX9, CPA1, CPR1, CRC1, CRF1, CRG1, CSM4, CST9, CTA1, CTS1, CTT1, CUP1-1, CUP1-2, CUR1, CWP1, CYC1, CYC7, CYT1, CYT2, DAL1, DAL3,
DAL4, DAL5, DAN1, DCS2, DDR2, DDR48, DEF1, DIA1, DIC1, DIT1, DIT2, DLD1, DMC1, DPP1, DSE1, DSE2, DYN3, ECM10, ECM11, ECM13, ECM21, ECM4, ENB1, ENO1, EOS1,
ERG28, ERR1, ERR2, ERR3, ERT1, ETT1, EUG1, EXG2, FAA2, FAA3, FAA4, FAB1, FAS1, FBP1, FET4, FHN1, FIT2, FIT3, FLO11, FLX1, FMO1, FMP16, FMP23, FMP45, FMP46,
FMP48, FRE3, FRE4, FRT2, GAD1, GAL3, GCN4, GDH1, GDH3, GEP3, GEX1, GEX2, GIP2, GIS1, GIS2, GLC3, GLG1, GLO1, GND2, GPA2, GPD1, GPD2, GPG1, GPH1, GPM2,
GPP1, GPP2, GPX1, GRE1, GRE2, GRX4, GSP2, GTO1, GTT1, GUP2, HAP4, HBT1, HEM1, HEM13, HO, HOT13, HPA2, HPC2, HSP12, HSP26, HSP31, HSP32, HSP33, HSP42, HUG1,
HUR1, HXK2, HXT1, HXT10, HXT11, HXT13, HXT16, HXT17, HXT2, HXT5, HXT7, HXT8, ICL1, ICL2, IDH1, IDP2, IDP3, IES6, IMA1, IMA2, IMA4, IMA5, IME1, IME2, IRC24,
IRC6, ISN1, ITR1, IZH3, IZH4, JEN1, JLP1, KGD1, LAP3, LEU9, LOH1, LPX1, LSP1, LYS1, LYS21, MAE1, MAL11, MAL33, MAM33, MAS1, MBR1, MCH2, MDH1, MDM32, MEF1,
MEF2, MEP1, MET6, MFA1, MFA2, MGA1, MIC12, MIC26, MIG3, MLS1, MMF1, MMP1, MOD5, MOH1, MOT1, MPD1, MRP49, MRPL1, MRPL10, MRPL23, MRPL40, MSB2, MSC1, MSN4, MSR1,
MTH1, MUM3, MUP1, MVP1, NCP1, NDE1, NDE2, NDI1, NDJ1, NDL1, NKP1, NMD4, NQM1, NRG1, NRM1, NTH1, NUP42, OM14, OM45, OSW2, OYE2, PAH1, PAI3, PAM18, PAU10,
PAU11, PAU15, PAU17, PAU18, PAU19, PAU2, PAU21, PAU22, PAU24, PAU3, PAU5, PAU6, PAU7, PAU8, PCK1, PCL1, PCS60, PDC1, PDC5, PDC6, PDH1, PDR15, PDX1, PEP4, PES4,
PET111, PET117, PEX18, PEX22, PGM2, PHM7, PHM8, PHO11, PHO5, PHO8, PHO89, PHR1, PIB1, PIC2, PIR3, PKC1, PMA1, PMA2, PMT3, PNS1, POM33, POR2, POT1, PRC1, PRE10,
PRM1, PRM5, PRM7, PRP16, PRR2, PRY3, PST2, PTK1, PXA2, QCR10, QCR7, QCR8, QRI7, RAD2, RAD54, RBD2, RCK1, RDI1, REC104, REE1, REF2, REV1, RGI2, RIM21, RIM8,
RIP1, RNH203, RNR2, RNR3, RNR4, RNY1, ROG3, RPB9, RPP2A, RPT1, RRN6, RSB1, RSM26, RTC3, RTN2, SAF1, SAM2, SCW11, SDC25, SDH2, SDH7, SDP1, SDS24, SEG1, SET4,
SFG1, SGA1, SGN1, SHC1, SHH3, SHH4, SIP18, SIP5, SKP2, SMP1, SND1, SNO4, SOL4, SPC29, SPG1, SPG4, SPI1, SPO12, SPO22, SPO73, SPR3, SPS100, SPS22, SPS4, SRD1,
SRL3, SRO9, SSA3, SSA4, SSP1, STE2, STF2, STL1, SUC2, SUE1, SUL2, SUR2, SUR7, SWS2, SWT1, SYM1, TAT1, TAT2, TCD1, TDH1, TDH2, THI7, THI72, THI73, THO1,
THP3, TIM10, TIM11, TIP1, TIP20, TIR1, TIR4, TIS11, TKL2, TMA10, TMA17, TMC1, TMT1, TOA1, TOS8, TPK1, TPS2, TRR2, TRX1, TRX2, TSA1, TSA2, TY1B-LR1, UBX3, UGA2,
UGA3, UPS2, URA10, URA3, USV1, VEL1, VHR2, WHI3, XYL2, YAT1, YCH1, YEN1, YGP1, YHB1, YHP1, YIA6, YKU70, YNK1, YPS6, YSC84, YTP1, YVC1, ZPS1, ZRT2, ZTA1,
ZWF1
